Organism: Homo sapiens
Source: miEAA, miRWalk GO mature

microRNAs (13):
hsa-miR-1-3p, hsa-miR-100-5p, hsa-miR-124-3p, hsa-miR-17-5p, hsa-miR-185-5p, hsa-miR-192-5p, hsa-miR-210-3p, hsa-miR-30a-5p, hsa-miR-34a-5p, hsa-miR-373-3p, hsa-miR-375-3p, hsa-miR-935, hsa-miR-99a-5p

microRNA set: GO0004520 endodeoxyribonuclease activity
